Organism: Mus musculus
Source: miEAA, GO Annotations indirect mature

microRNAs (8):
- mmu-miR-1981-5p
- mmu-miR-5127
- mmu-miR-223-3p
- mmu-miR-362-5p
- mmu-miR-5125
- mmu-miR-3110-5p
- mmu-miR-1971
- mmu-miR-150-5p

microRNA set: thrombin-activated receptor activity (GO:0015057)
